distal arthrogryposis type 2A
Homo sapiens, Alliance of Genome Resources disease annotations

A Freeman-Sheldon syndrome that has material basis in heterozygous mutation in the MYH3 gene on chromosome 17p13.1.

Identifier: DOID:0111605
Synonyms: DA2A; distal arthrogryposis type 2A (Freeman-Sheldon)
Parent terms: is a autosomal dominant disease; is a Freeman-Sheldon syndrome
Evidence codes: IAGP association of genotype and phenotype; IEA electronic annotation

Associated genes (10):
- MYH6 (myosin heavy chain 6): implicated via orthology, IEA based on Mhc (Dme)
- MYH3 (myosin heavy chain 3): implicated via orthology, IEA based on Mhc (Dme) | implicated, IAGP
- MYH7 (myosin heavy chain 7): implicated via orthology, IEA based on Mhc (Dme)
- MYH2 (myosin heavy chain 2): implicated via orthology, IEA based on Mhc (Dme)
- MYH13 (myosin heavy chain 13): implicated via orthology, IEA based on Mhc (Dme)
- MYH4 (myosin heavy chain 4): implicated via orthology, IEA based on Mhc (Dme)
- MYH8 (myosin heavy chain 8): implicated via orthology, IEA based on Mhc (Dme)
- MYH15 (myosin heavy chain 15): implicated via orthology, IEA based on Mhc (Dme)
- MYH1 (myosin heavy chain 1): implicated via orthology, IEA based on Mhc (Dme)
- MYH7B (myosin heavy chain 7B): implicated via orthology, IEA based on Mhc (Dme)
